Organism: Homo sapiens
Source: Harmonizome dataset GO Biological Process Annotations 2015
Set type: biological process

Genes (36):
- KPNB1 (karyopherin subunit beta 1)
- DDX39B (DExD-box helicase 39B)
- KPNA1 (karyopherin subunit alpha 1)
- VPS37B (VPS37B subunit of ESCRT-I)
- THOC5 (THO complex subunit 5)
- THOC2 (THO complex subunit 2)
- TAP2 (transporter 2, ATP binding cassette subfamily B member)
- THOC6 (THO complex subunit 6)
- CD209 (CD209 molecule)
- NMT2 (N-myristoyltransferase 2)
- UBC (ubiquitin C)
- VPS37C (VPS37C subunit of ESCRT-I)
- THOC7 (THO complex subunit 7)
- KPNA3 (karyopherin subunit alpha 3)
- IFIT1 (interferon induced protein with tetratricopeptide repeats 1)
- NUP153 (nucleoporin 153)
- CLEC4M (C-type lectin domain family 4 member M)
- DYNLT1 (dynein light chain Tctex-type 1)
- VPS37D (VPS37D subunit of ESCRT-I)
- CAV2 (caveolin 2)
- DERL1 (derlin 1)
- THOC3 (THO complex subunit 3)
- EPS15 (epidermal growth factor receptor pathway substrate 15)
- ALYREF (Aly/REF export factor)
- RAN (RAN, member RAS oncogene family)
- VPS37A (VPS37A subunit of ESCRT-I)
- THOC1 (THO complex subunit 1)
- UBA52 (ubiquitin A-52 residue ribosomal protein fusion product 1)
- VPS28 (VPS28 subunit of ESCRT-I)
- TCP1 (t-complex 1)
- CAV1 (caveolin 1)
- RPS27A (ribosomal protein S27a)
- UBB (ubiquitin B)
- TAP1 (transporter 1, ATP binding cassette subfamily B member)
- TSG101 (tumor susceptibility 101)
- XPO1 (exportin 1)

Gene set: multi-organism transport
The directed movement of substances (such as macromolecules, small molecules, ions) into, out of or within a cell, or between cells, or within a multicellular organism by means of some agent such as a transporter or pore, involving more than one organism. (Gene Ontology, GO_0044766)
Link: http://amigo.geneontology.org/amigo/term/GO:0044766
